MREG (Homo sapiens): relations recorded in MSigDB transcription factor motif sets

MREG has its expression controlled by ATF2; CEBPA; CEBPB; ESRRA; HNF4A; NFIL3; NR2F2; PITX2; PPARA.